cellular response to cAMP (GO:0071320)
Drosophila melanogaster, FlyEnrichr library GO Biological Process GeneRIF Predicted zscore

Set type: genes predicted for the term from their co-expression with genes already linked to it

Genes (85):
18w, AGO1, B-H1, babo, bowl, br, Cad99C, chn, Cirl, Crtc, dac, Dad, dally, DCP2, DIP2, dlg1, Dll, dlp, drl, ds, ec, EcR, ed, Egfr, Eip75B,
emc, esn, ey, Fak, Fas3, fj, fng, fs(1)h, ft, fz2, Gli, grh, gukh, hbs, heph, Inx2, jing, Kdm2, kug, mirr, mle, Mrtf, N, Nrg, Nrx-IV,
Pcf11, PDZ-GEF, pk, PlexB, pod1, Psi, psq, Ptp10D, Ptp4E, pum, Rbfox1, RhoGAPp190, robo1, rols, sano, sd, Sema1a, Sema2b, shg, sinu, spen, stan, tara, TBPH, Ten-a,
tkv, Tnks, Toll-7, Tollo, toy, trn, uif, wdb, wnd, Wnt5
